Organism: Mus musculus
Source: Enrichr library Allen Brain Atlas
Set type: genes expressed above or below the brain average in a brain structure
Resource: http://www.brain-map.org/

Up-regulated or higher (301):
Abcb4, Actl9, Acyp1, Adamts9, Adgrd1, Adnp2, Afap1l1, Aifm3, AKR1C4, Alas2, Alkbh7, Alx3, Angpt4, Apba3, Aqp2, Arhgap32, Armcx3, Arnt, Atoh8, Bcl11a, Bet1l, Bhlhe40, Blvrb, Btn2a2, C17ORF53,
C17ORF59, C17ORF75, C17ORF96, C20ORF173, C2cd4c, C2ORF44, C2ORF49, C5ORF63, Ca5a, Cacna1s, Cadm2, Camp, Capn13, Casp8, Casq1, Ccdc18, Ccn1, Cd3g, Cdc25b, Cdc37l1, Cdh12, Cdk15, Cebpe, Cenpk, Chd1l,
Cldn16, Clec5a, Ccr4, Cox18, Cpne8, Crbn, Creg2, Csrnp3, CXORF56, Cyb5d1, Cyp39a1, Cys1, Hrh2, Dkk3, Dscc1, Dsg3, Dusp6, Dusp7, Dvl2, Ebi3, Efl1, Egr1, Elovl2, Epor, Erg,
Eya4, Fadd, Fam151b, Fam167b, Fam3b, Fam76a, Fancc, Fanci, Fancl, Fbxl12, Fbxo41, Fermt2, Fgd5, Fgf6, Fgf8, Fhip1b, Flrt1, Fyb2, Gal3st2, Gba2, Gca, Gins2, Gipc2, Gml, Gnat2,
Gnb1l, Gpat3, Gpr33, Gtpbp6, Hcfc2, Hemk1, Hnf1a, Hoxb1, Hoxb6, Hoxc12, Hscb, Htatip2, Ier5, Ifrd1, Igsf9, Igsf9b, Ikzf2, Il20ra, Ing2, Insm2, Ints12, Irgc, Kcng2, Kcnh5, Kcnq5,
Kel, KIAA1462, Klhl32, Kremen2, Lamc2, Ldb1, Ldb2, Leo1, Lims2, Lingo2, Lmf1, LOC100129924, LOC102723903, Lrrk1, Lsm11, Lsr, Maf1, Mall, Mcat, Mei4, Minpp1, Mmgt1, Mrps34, Mst1r, Mtus2,
Mylk3, Mzf1, Naf1, Naif1, Nat8, Ncf4, Ndst3, Nemp1, Net1, Neurog1, Nfix, Nherf4, Nlgn1, Nlk, Nlrc3, Arc, Npnt, Nrk, Nudt16l1, Nudt17, Oasl2, Odam, Ooep, Or2ag1, Or4n5,
Or5i1, Or6f1, Or6n1, Osbpl1a, Pak4, Parp2, Pax2, Pcdh7, Pcsk1, Pdgfc, Pdzrn3, Pigc, Pigw, Pik3c2g, Pim3, Pjvk, Pknox2, Pla2g2e, Plac8l1, Pld1, Plpp7, Pm20d2, Pofut4, Poli, Popdc2,
Ppid, Ppil1, Ppp1r27, Ppp1r3a, Ppp1r3f, Ppy, Prag1, Prap1, Prnd, Prss50, Psd3, Psmc3, Psmc3ip, Ptpn14, Ptpn23, Pygm, Rab33a, Rag2, Rbpms, Rcor2, Rfx2, Rgl3, Rgs13, Rhoc, Cck,
Rnf144a, Rnf186, Ros1, Rp1l1, S100a4, Samd11, Satb1, Satb2, Cd36, Scgb1a1, Sec11a, Septin1, Sf3b1, Sh2d3c, Sharpin, Slc10a1, Slc26a3, Slc27a5, Slc28a1, Nat2, Slc41a2, Slc61a1, Smarca4, Smpdl3b, Smyd5,
Spag5, Spam1, Specc1l, Ssbp1, St3gal5, St6galnac3, Stard8, Sulf2, Susd4, Taf2, Tbc1d30, Tes, Tgfbr1, Thrb, Tinag, Tiprl, Tm9sf1, Tmem132d, Tmem44, Tmem45b, Tmem8b, Tnfrsf11a, Tnrc18, Toe1, Tox,
Triap1, Trim10, Trim31, Trit1, Ttc38, Tyrp1, Ube2t, Ubl4b, Ubtd2, Vip, Wdfy4, Wdr17, Wdr25, Wfdc5, Wipf2, Wnt10a, Zbtb42, Zfp354c, Zfp593, Zfp647, Zfpm2, ZNF175, ZNF606, Zp2, Zscan10,
Zyg11a

Down-regulated or lower (300):
Abcd4, Abcg2, Abhd4, Abhd5, Ache, Adamts5, Adcy5, Aif1l, Akap8, Aldh18a1, Aldh4a1, Alg2, Ampd2, Anln, Ap3s1, Hap1, Apoe, Aqp4, Arhgap22, Arhgap24, Arhgap36, Arid1a, Ascc3, Bnc1, Asl,
Atg4a, Atp13a4, Atp13a5, Bbs7, Bcl2l12, C11ORF53, C14ORF37, C16ORF92, C17ORF70, C18ORF21, C19ORF47, C1ORF85, C3ORF38, C6ORF203, Cachd1, Cacna2d2, Cacng5, Calb2, Capza1, Carhsp1, Caskin2, Cd8b1, Cdc34, Cdc42ep1, Cdk5,
Cdx2, Cep170, Chad, Chrnb2, Chst2, Ciao1, Clcn5, Cmtm5, Col11a1, Col16a1, Col9a1, Comtd1, Copb2, Cox10, Crb1, Ctnnbip1, CYP2J2, Cyp51, Daam1, Daam2, Dbi, Ddc, Dennd1b, Dennd5a, Dhcr7,
Dhrs7, Dlk1, Dpysl4, Ece2, Ecel1, Ehd4, Eif2ak1, Eif6, Elovl5, Entpd6, Eps15l1, Erap1, Exosc3, F2r, Fa2h, Fah, Fam120b, Fbxl4, Fcer1g, Fdps, Fgfr1, Fgl2, Fhad1, Fkbp14, Fli1,
Fnta, Frmd4a, Fscn2, Gabrq, Gal, Gimap8, Gjb1, Gjc3, Glis2, Glo1, Gltp, Glyat, Gng11, Gpc3, Gpn3, Gpr137, Gpr171, Gpr45, Gpr68, Grb10, Gsn, Gtf2h2, Gtf3c5, Haus8, Hes6,
Higd1b, Hinfp, Hook3, Hsd17b13, Htr1b, Id4, Ift52, Inpp4b, Inpp5f, Iqsec3, Itih5, Itpk1, Jam2, Jkamp, Kcnk13, Kctd9, KIAA0895, Kif5b, Kifc1, Klhl5, Ldhd, Lgals8, LGALS9B, Lig1, Lrch1,
Lrsam1, Lss, Mab21l1, Magel2, Maob, Marchf2, Metap1d, Mettl21a, Mgarp, Mmut, Mpnd, Mrps12, Mrps28, Mrps5, Mtx2, Mvk, Ncam1, Nde1, Ndufa6, Ndufv3, Necab2, Nfkbie, Ngdn, Nherf2, Nmur1,
Npc1, Nphs2, Nsfl1c, Nsun5, Nts, Nudt21, Nup43, Nxph4, Odad2, Os9, Osgin1, P4ha2, Pacs2, Panx3, Paox, Pag1, Pbx3, Pcdh17, Pcolce2, Pde6d, Peg10, Pfdn2, Pgm1, Phkb, Pnpla6,
Poc5, Pofut2, Polr3e, Ppcs, Mbp, Prr5l, Ptgr2, Pttg1ip, Qki, Rab7, Rab9, Radil, Ranbp10, Rec8, Ret, Rfk, Rftn1, Rgs10, Rhog, Rin2, Rnf151, Rnpc3, Rpl18a, Rps13, Rps19,
Rps28, Rps6kl1, S100a16, S100b, Sack1h, Scg2, Sdc2, Sec24d, Selenop, Sema5a, Sema6a, Sema6d, Septin14, SERPINB1, Serpinb13, Slc25a10, Slc36a4, Slc45a3, Slc4a4, Slc5a3, Slc6a11, Slc6a9, Slc8a3, Slco3a1, Sncaip,
Snx20, Spag1, Sparc, Spg11, Spry1, Sspo, Stat3, Syt4, Tanc1, Tbck, Tbkbp1, Tbrg4, Me1, Tcta, Tead2, Tfb1m, Tmem101, Tmem125, Tmem147, Tmem176a, Tmem186, Tmem35a, Tmem63a, Lcp1, Tppp3,
Traf3ip3, Trappc2l, Trappc5, Trp53inp1, Trpc7, Tslp, Tspan4, Ttc12, Tulp4, Txndc5, UGT1A3, Usp54, Utp6, Vat1, Vps72, Wdr18, Wscd1, Zbtb20, Zdhhc20, Zfand5, Zfhx3, Zfp202, Zmpste24, Znhit6, Zscan22

Gene list: Retrosplenial area, dorsal part
